# acyltransferase activity

Organism: Canis lupus familiaris
Source: Gene Ontology annotations
Aspect: molecular function
Further genes annotated only to more specific terms: 567
Evidence codes: IBA biological aspect of ancestor; IEA electronic annotation

Catalysis of the transfer of an acyl group from one compound (donor) to another (acceptor).

Genes annotated directly (4):
- AGPAT5 (1-acylglycerol-3-phosphate O-acyltransferase 5): enables, IEA; IBA
- LCLAT1 (lysocardiolipin acyltransferase 1): enables, IEA; IBA
- MBOAT1 (membrane bound O-acyltransferase domain containing 1): enables, IBA; IEA
- MBOAT2 (membrane bound O-acyltransferase domain containing 2): enables, IBA; IEA

Genes annotated directly: enables, IEA (68):
A0A8I3RV54, ACAA1, ACAA2, ACAT1, ACAT2, AGPAT1, AGPAT2, AGPAT3, AGPAT4, CHAT, CPT1A, CPT1B, CPT1C, CPT2, CRAT, CROT, DBT, DLAT, DLST, EP300, FASN, GNPAT, GPAM, GPAT2, GPAT3,
GPAT4, HADHB, HHAT, HMGCS1, HMGCS2, LOC481043, LPCAT1, LPCAT2, LPCAT3, LPCAT4, LPGAT1, MBOAT4, MBOAT7, OXSM, PDHX, PIGW, PLD3, PLD4, PORCN, SCP2, TAFAZZIN, TMEM68, ZDHHC1, ZDHHC12, ZDHHC13,
ZDHHC14, ZDHHC15, ZDHHC16, ZDHHC17, ZDHHC18, ZDHHC19, ZDHHC2, ZDHHC20, ZDHHC21, ZDHHC22, ZDHHC23, ZDHHC24, ZDHHC3, ZDHHC4, ZDHHC6, ZDHHC7, ZDHHC8, ZDHHC9

Identifier: GO:0016746
Synonyms: transferase activity, transferring acyl groups
Parent terms: is a transferase activity
Child terms with annotated genes: acyltransferase activity, transferring groups other than amino-acyl groups (198); aminoacyltransferase activity (433); acyltransferase activity, acyl groups converted into alkyl on transfer (5); amino acid acyltransferase activity (8)
